# negative regulation of smooth muscle cell differentiation (GO:0051151)

Organism: Mus musculus
Source: miEAA, GO Annotations mature

microRNAs (1):
mmu-miR-199b-5p
